EEF1G (Homo sapiens): relations recorded in curated interaction databases

EEF1G interacts with AAR2 (BioGRID) [PMID 28515276]; ABCC9 (IntAct/BioGRID/HPRD) [PMID 16189514]; ABL1 (IntAct/BioGRID) [PMID 25852190]; ACE (IntAct) [PMID 24502978]; ACE2 (BioGRID) [PMID 36057605, 36584595]; ACIN1 (BioGRID) [PMID 35831314]; ACOT7 (IntAct) [PMID 24502978]; ACSBG1 (IntAct) [PMID 24502978]; ACTC1 (BioGRID) [PMID 30890647]; ADAP2 (IntAct/BioGRID/HPRD) [PMID 16169070]; ADRB2 (BioGRID) [PMID 23798571]; AGO4 (IntAct/BioGRID) [PMID 19167051]; AGR2 (BioGRID) [PMID 30575818]; AHCY (IntAct) [PMID 28877994]; AHCYL1 (IntAct/BioGRID) [PMID 30021884]; AHSA1 (IntAct) [PMID 24502978]; AIMP2 (BioGRID) [PMID 31792442, 35546148]; AKT1 (IntAct/BioGRID) [PMID 21900206]; ANG (IntAct) [PMID 28777577]; ANKRD28 (IntAct/BioGRID) [PMID 23414517]; ANKRD55 (BioGRID) [PMID 31620119]; ANLN (BioGRID) [PMID 31586073]; AP3S1 (BioGRID) [PMID 35271311]; ARAF (BioGRID) [PMID 29777862]; ARF1 (IntAct/BioGRID/HPRD) [PMID 16169070].
EEF1G interacts with ARIH2 (IntAct/BioGRID/HPRD) [PMID 16169070]; ARMC5 (BioGRID) [PMID 35687106]; ASXL1 (BioGRID) [PMID 36180891]; ASXL2 (BioGRID) [PMID 36180891]; ATAD2 (IntAct) [PMID 24502978]; ATF1 (BioGRID) [PMID 25192599]; ATG16L1 (BioGRID) [PMID 30196744]; ATL3 (BioGRID) [PMID 26344197]; ATXN3 (BioGRID) [PMID 30455355]; BAG1 (BioGRID) [PMID 34428256]; BAG5 (BioGRID) [PMID 32850835]; BAP1 (BioGRID) [PMID 35446349]; BGLT3 (BioGRID) [PMID 32347575]; BIRC3 (BioGRID) [PMID 30948266]; BMI1 (IntAct) [PMID 34316702]; BRCA1 (BioGRID) [PMID 26831064]; BRD4 (BioGRID) [PMID 31239290, 32416067]; BRD7 (BioGRID) [PMID 30940648]; BRK1 (IntAct) [PMID 32814053]; BTF3 (BioGRID) [PMID 33644029]; BTRC (BioGRID) [PMID 36199071]; C11orf58 (IntAct/BioGRID) [PMID 21900206]; C1orf174 (IntAct/BioGRID/HPRD) [PMID 16169070]; CALCOCO2 (BioGRID) [PMID 33545068]; CAND1 (IntAct/BioGRID) [PMID 21145461].
EEF1G interacts with CARS1 (IntAct/BioGRID/HPRD) [PMID 10908348, 26186194, 28514442, 33961781, 35271311]; CAVIN1 (BioGRID) [PMID 35831314]; CBX5 (BioGRID) [PMID 35831314]; CBX8 (IntAct/BioGRID/HPRD) [PMID 16169070]; CCDC106 (IntAct/BioGRID/HPRD) [PMID 16169070]; CCDC8 (BioGRID) [PMID 24711643]; CCNF (BioGRID) [PMID 33729478, 36114006]; CCT3 (BioGRID) [PMID 22863883]; CCT7 (IntAct/BioGRID/HPRD) [PMID 16169070]; CD247 (IntAct) [PMID 24502978]; CDC42 (IntAct/BioGRID/HPRD) [PMID 16169070]; CDC5L (BioGRID) [PMID 35831314]; CDC73 (BioGRID) [PMID 27462432]; CDCA5 (BioGRID) [PMID 31010829]; CDCA8 (BioGRID) [PMID 35271311]; CDH1 (BioGRID) [PMID 25468996]; CDK2 (BioGRID) [PMID 21319273]; CDK2AP2 (IntAct/BioGRID) [PMID 21900206]; CDK5RAP2 (IntAct/BioGRID/HPRD) [PMID 16169070]; CDK7 (BioGRID) [PMID 36042349]; CEP63 (IntAct) [PMID 35709258]; CFLAR (IntAct) [PMID 24502978]; CFTR (IntAct) [PMID 29924966, 31324722, 36012204]; CGNL1 (IntAct/BioGRID) [PMID 30021884]; CHEK2 (IntAct/BioGRID) [PMID 23178491].
EEF1G interacts with CHFR (IntAct/BioGRID/HPRD) [PMID 16169070]; CHMP4B (IntAct/BioGRID) [PMID 26496610, 31586073]; CIC (BioGRID) [PMID 29844126]; CIT (BioGRID) [PMID 31586073]; CMTR1 (BioGRID) [PMID 30320910]; CMYA5 (IntAct) [PMID 19343720]; COPE (BioGRID) [PMID 27684187]; COPS2 (BioGRID) [PMID 35831314]; COPS3 (BioGRID) [PMID 35831314]; COPS5 (IntAct/BioGRID) [PMID 21145461]; CORO1A (BioGRID) [PMID 33961781]; CRELD1 (IntAct/BioGRID/HPRD) [PMID 16169070]; CSTF2 (IntAct/BioGRID/HPRD) [PMID 16169070]; CTTN (IntAct) [PMID 28877994]; CUL1 (IntAct/BioGRID) [PMID 21145461]; CUL2 (IntAct/BioGRID) [PMID 21145461]; CUL3 (IntAct/BioGRID) [PMID 21145461, 35563538]; CUL7 (BioGRID) [PMID 24711643]; CXCL13 (IntAct/BioGRID/HPRD) [PMID 16169070]; CYLD (BioGRID) [PMID 27591049]; DDB1 (BioGRID) [PMID 35831314]; DDRGK1 (BioGRID) [PMID 32807901]; DDX23 (BioGRID) [PMID 35831314]; DHX9 (IntAct) [PMID 24502978]; DKC1 (IntAct/BioGRID/HPRD) [PMID 16169070].
EEF1G interacts with DLD (IntAct/BioGRID) [PMID 29128334]; DLEU1 (IntAct/BioGRID/HPRD) [PMID 16169070]; DLG4 (IntAct/BioGRID) [PMID 21653829]; DLST (IntAct/BioGRID) [PMID 29128334]; DNAJA1 (BioGRID) [PMID 35831314]; DNAJC7 (BioGRID) [PMID 33961781]; DNASE1L3 (IntAct) [PMID 24502978]; DNHD1 (IntAct) [PMID 24502978]; DNM1L (IntAct/BioGRID) [PMID 29128334]; DRD3 (HPRD) [PMID 14519448]; DYRK1A (IntAct/BioGRID) [PMID 26949739]; DYSF (IntAct/BioGRID) [PMID 23414517]; E2F1 (BIND) [PMID 12808131]; ECH1 (BIND/IntAct/BioGRID/HPRD) [PMID 15383276, 16169070]; ECT2 (BioGRID) [PMID 31586073]; EED (BioGRID) [PMID 24457600]; EEF1A1 (IntAct/BioGRID/HPRD) [PMID 3169261, 10094407, 12840015, 22939629, 26186194, 26344197 and 4 more]; EEF1A2 (IntAct/BioGRID) [PMID 26186194, 26344197, 28514442, 33961781, 35271311]; EEF1B2 (IntAct/BioGRID/HPRD) [PMID 3169261, 10094407, 16169070, 16189514, 21516116, 22863883 and 8 more]; EEF1D (IntAct/BioGRID/HPRD) [PMID 3169261, 10094407, 16169070, 16189514, 22863883, 25416956 and 8 more]; EEF1DP3 (IntAct/BioGRID) [PMID 16189514, 25416956]; EFNA1 (IntAct/BioGRID/HPRD) [PMID 16169070]; EFTUD2 (BioGRID) [PMID 28515276, 35831314]; EGFR (IntAct/BioGRID) [PMID 20029029, 28065597, 31980649]; EID2B (IntAct/HPRD) [PMID 16169070].
EEF1G interacts with EIF3G (BioGRID) [PMID 35831314]; EIF4ENIF1 (BioGRID) [PMID 34133714]; EIF5A (IntAct) [PMID 24502978]; ENOX1 (IntAct/BioGRID/HPRD) [PMID 16169070]; EP300 (BioGRID) [PMID 33742100]; EPRS1 (BIND) [PMID 11829477]; ERBB2 (IntAct/BioGRID) [PMID 26496610]; ERP27 (BioGRID) [PMID 33961781]; ESR1 (IntAct/BioGRID) [PMID 31527615]; ESR2 (IntAct/BioGRID) [PMID 25604459, 29509190]; EWSR1 (IntAct) [PMID 24502978]; EXOSC9 (IntAct/BioGRID) [PMID 26496610]; EZH2 (BioGRID) [PMID 36517590]; FAF1 (BioGRID) [PMID 28443643]; FAM200C (IntAct/BioGRID) [PMID 21900206]; FAM20C (BioGRID) [PMID 32149426]; FANCD2 (BioGRID) [PMID 31180492]; FBXO34 (BioGRID) [PMID 36285453]; FBXO43 (BioGRID) [PMID 34645483]; FBXO6 (BioGRID) [PMID 22268729]; FBXW7 (BioGRID) [PMID 33658012]; FEN1 (IntAct/BioGRID/HPRD) [PMID 16169070]; FGD5 (BioGRID) [PMID 33762435]; FHDC1 (IntAct/BioGRID) [PMID 30021884]; FLNC (BioGRID) [PMID 22939629].
EEF1G interacts with FN1 (BioGRID) [PMID 19738201]; FNDC3A (BioGRID) [PMID 32963011]; FOLR1 (BioGRID) [PMID 34185411]; FOXG1 (IntAct/BioGRID/HPRD) [PMID 16169070]; FUS (BioGRID) [PMID 25192599]; FZR1 (BioGRID) [PMID 33306668]; GABARAP (IntAct) [PMID 20562859]; GABARAPL1 (IntAct) [PMID 20562859]; GABARAPL2 (IntAct) [PMID 20562859]; GADD45A (IntAct/BioGRID) [PMID 21900206]; GADD45G (BIND/IntAct/BioGRID/HPRD) [PMID 15383276]; GATA4 (BioGRID) [PMID 35182466]; GET4 (IntAct/BioGRID/HPRD) [PMID 16169070]; GPC1 (BioGRID) [PMID 27576135]; GRB2 (IntAct/BioGRID) [PMID 12577067, 19380743]; GSK3A (IntAct/BioGRID) [PMID 30824926]; GSK3B (IntAct/BioGRID) [PMID 21900206]; GSTO1 (IntAct/BioGRID) [PMID 16169070]; GTF2E1 (BioGRID) [PMID 26344197]; GTF2E2 (BioGRID) [PMID 26344197]; GTF2F1 (BioGRID) [PMID 35831314]; H1-2 (IntAct/BioGRID) [PMID 30021884]; H2AZ2 (IntAct) [PMID 24502978]; H4C1 (IntAct) [PMID 24502978]; H4C11 (IntAct) [PMID 24502978].
EEF1G interacts with H4C12 (IntAct) [PMID 24502978]; H4C13 (IntAct) [PMID 24502978]; H4C14 (IntAct) [PMID 24502978]; H4C15 (IntAct) [PMID 24502978]; H4C16 (IntAct) [PMID 24502978]; H4C2 (IntAct) [PMID 24502978]; H4C3 (IntAct) [PMID 24502978]; H4C4 (IntAct) [PMID 24502978]; H4C5 (IntAct) [PMID 24502978]; H4C6 (IntAct) [PMID 24502978]; H4C8 (IntAct) [PMID 24502978]; H4C9 (IntAct) [PMID 24502978]; HARS1 (BIND/BioGRID/HPRD) [PMID 11829477]; HDAC5 (IntAct/BioGRID/HPRD) [PMID 16169070, 21081666]; HDAC6 (BioGRID) [PMID 30009671, 35676659]; HEXIM1 (BioGRID) [PMID 29845934]; HLTF (HPRD) [PMID 15383276]; HMG20A (BioGRID) [PMID 35831314]; HMOX2 (IntAct/BioGRID/HPRD) [PMID 16169070]; HNRNPA1 (BioGRID) [PMID 25324306]; HNRNPA3 (IntAct/BioGRID) [PMID 22939629, 24502978]; HNRNPCL2 (IntAct) [PMID 24502978]; HNRNPH1 (IntAct) [PMID 24502978]; HNRNPH3 (IntAct/BioGRID/HPRD) [PMID 16169070]; HNRNPU (IntAct/BioGRID/HPRD) [PMID 12840015, 24502978, 35831314].
EEF1G interacts with HSD17B10 (IntAct/BioGRID) [PMID 29128334]; HSF1 (IntAct/BioGRID) [PMID 21597468, 36339263]; HSPA1A (BioGRID) [PMID 32687490]; HSPA1B (BioGRID) [PMID 32687490]; HSPA5 (BioGRID/HPRD) [PMID 12840015, 35831314, 36042349]; HSPA7 (BioGRID) [PMID 32687490]; HSPA8 (BioGRID) [PMID 32687490, 35831314]; HTT (IntAct/BioGRID) [PMID 25959826]; IGSF8 (BioGRID) [PMID 23463506]; IKZF1 (BioGRID) [PMID 35583604]; IKZF3 (BioGRID) [PMID 35583604]; ILF2 (IntAct/BioGRID/HPRD) [PMID 16189514, 25416956]; INPPL1 (IntAct/BioGRID) [PMID 26186194, 28514442, 33961781]; IPO4 (BioGRID) [PMID 26344197]; IQANK1 (IntAct) [PMID 24502978]; ISG15 (BioGRID) [PMID 16009940]; JDP2 (IntAct) [PMID 18671972]; JUN (IntAct) [PMID 25609649]; KARS1 (IntAct/BioGRID/HPRD) [PMID 16169070]; KAT6A (BioGRID) [PMID 36180891]; KIF14 (BioGRID) [PMID 31586073]; KIF20A (BioGRID) [PMID 31586073]; KIF20B (IntAct/BioGRID) [PMID 26496610]; KIF23 (BioGRID) [PMID 31586073]; KLHL18 (IntAct/BioGRID) [PMID 21516116, 25416956].
EEF1G interacts with KPNA3 (BioGRID) [PMID 35831314]; KPNA4 (BioGRID) [PMID 35831314]; KPNB1 (BioGRID) [PMID 35831314]; KRT17 (IntAct/DIP/BioGRID) [PMID 17906640, 29859926]; KTN1 (IntAct/BioGRID) [PMID 26186194, 28514442, 35271311]; L1TD1 (IntAct) [PMID 25702638]; LARP7 (BioGRID) [PMID 29845934]; LARS1 (BIND/BioGRID/HPRD) [PMID 11829477]; LCK (IntAct/BioGRID) [PMID 31980649]; LGALS9 (BioGRID) [PMID 31995728]; LHPP (BioGRID) [PMID 33948363]; LINC01554 (BioGRID) [PMID 30809309]; LRPPRC (IntAct) [PMID 24502978]; LRRK2 (IntAct) [PMID 24725412, 31046837]; LZTS1 (BioGRID/HPRD) [PMID 11504921]; MACROH2A1 (IntAct) [PMID 24502978]; MAP1B (BioGRID) [PMID 35777956, 35831314]; MAP1LC3A (IntAct) [PMID 20562859]; MAP1LC3B (IntAct) [PMID 20562859]; MAPRE1 (BioGRID) [PMID 35271311]; MAPT (IntAct) [PMID 26269332, 32812023, 35063084]; MATR3 (BioGRID/HPRD) [PMID 12840015, 35831314]; MBD1 (IntAct/BioGRID) [PMID 21653829]; MCM2 (BioGRID) [PMID 25963833]; MCRIP2 (IntAct/BioGRID/HPRD) [PMID 16169070].
EEF1G interacts with MDM2 (IntAct) [PMID 20195357]; MED31 (IntAct/BioGRID/HPRD) [PMID 16169070]; MEPCE (BioGRID) [PMID 29845934]; METTL14 (IntAct/BioGRID) [PMID 29507755]; MINDY4 (BioGRID) [PMID 29795372]; MKKS (IntAct/BioGRID) [PMID 26186194, 28514442, 33961781]; MLH1 (IntAct/BioGRID) [PMID 20706999]; MLLT6 (BioGRID) [PMID 33961781]; MRC2 (IntAct/BioGRID) [PMID 30021884]; MSH2 (BioGRID) [PMID 35831314]; MSX2 (BioGRID) [PMID 35356984]; MTA2 (IntAct/BioGRID) [PMID 31980649]; MTDH (BioGRID) [PMID 22199357]; MTNR1A (IntAct/BioGRID/HPRD) [PMID 17215244, 26514267]; MVD (IntAct/BioGRID/HPRD) [PMID 16169070]; MYC (IntAct/BioGRID) [PMID 17314511, 21150319, 29467282, 36424410]; MYCN (BioGRID) [PMID 35013218]; MYG1 (IntAct) [PMID 32814053]; NAA40 (BioGRID) [PMID 33916271]; NACA (BioGRID) [PMID 26344197]; NADK (IntAct/BioGRID/HPRD) [PMID 16169070]; NAP1L1 (IntAct) [PMID 24502978]; NAPA (IntAct) [PMID 28877994]; NAPG (IntAct) [PMID 28877994]; NCAPD3 (IntAct) [PMID 29028794].
EEF1G interacts with NCBP2 (IntAct) [PMID 32960270]; NCK2 (IntAct/BioGRID/HPRD) [PMID 16169070]; NDN (IntAct/BioGRID) [PMID 32529326]; NDRG1 (IntAct/BioGRID/HPRD) [PMID 17220478]; NEDD8 (IntAct/BioGRID) [PMID 21145461]; NFE2L2 (IntAct) [PMID 21597468]; NFKB1 (IntAct) [PMID 25609649]; NLGN1 (IntAct) [PMID 24502978]; NME2 (BioGRID) [PMID 31980649]; NOLC1 (IntAct) [PMID 24502978]; NOP14 (BioGRID) [PMID 35831314]; NPM1 (IntAct/BioGRID) [PMID 23402259, 24502978, 35831314]; NPM3 (BioGRID) [PMID 26344197]; NR2C2 (BioGRID) [PMID 30463901]; NR3C1 (BioGRID) [PMID 35124280]; NSUN5P2 (IntAct) [PMID 24502978]; NTRK1 (BioGRID) [PMID 25921289]; NUDCD2 (BioGRID) [PMID 32665550]; NUDT21 (IntAct/BioGRID) [PMID 21900206]; NUDT3 (IntAct/BioGRID) [PMID 21900206]; NUP205 (IntAct) [PMID 24502978]; NUP85 (IntAct/BioGRID/HPRD) [PMID 16169070]; OBSL1 (BioGRID) [PMID 24711643]; OGFOD2 (IntAct/BioGRID/HPRD) [PMID 16169070]; OGT (BioGRID) [PMID 32994395].
EEF1G interacts with PABPC1 (BioGRID) [PMID 26344197]; PAGE4 (BioGRID) [PMID 32698014]; PAN2 (BioGRID) [PMID 23398456]; PARK7 (IntAct/BioGRID) [PMID 29128334]; PCDH7 (BioGRID) [PMID 36762613]; PDCD5 (IntAct/BioGRID/HPRD) [PMID 16169070]; PDHA1 (IntAct/BioGRID) [PMID 29128334]; PFKL (BioGRID/HPRD) [PMID 12840015, 35831314]; PFKP (BioGRID) [PMID 35831314]; PFN1 (BioGRID) [PMID 33596420]; PGR (IntAct) [PMID 33846359]; PHACTR3 (IntAct/BioGRID/HPRD) [PMID 16169070]; PHB1 (BioGRID) [PMID 27025967]; PHF14 (BioGRID) [PMID 35831314]; PHGDH (IntAct) [PMID 28877994]; PIAS3 (HPRD) [PMID 16169070]; PIH1D1 (BioGRID) [PMID 28515276]; PIK3R4 (BioGRID) [PMID 33961781]; PINK1 (BioGRID) [PMID 31300519]; PKN1 (IntAct) [PMID 32814053]; PKN2 (IntAct/BioGRID) [PMID 26496610]; PLEKHA4 (IntAct/BioGRID/HPRD) [PMID 16169070]; PLEKHA7 (IntAct) [PMID 28877994]; PLGRKT (IntAct/BioGRID) [PMID 25416956]; PLOD3 (BioGRID) [PMID 22939629].
EEF1G interacts with PPM1B (BioGRID) [PMID 37506885]; PPP1CA (IntAct) [PMID 25593058]; PPP6C (BioGRID) [PMID 27684187]; PPT1 (BioGRID) [PMID 26217791]; PRC1 (BioGRID) [PMID 31586073]; PRKCZ (BioGRID) [PMID 29491746]; PRKDC (IntAct) [PMID 24502978]; PRKN (BioGRID) [PMID 32929329, 35256949, 35509820]; PRMT1 (BioGRID) [PMID 34728620]; PRNP (BioGRID) [PMID 36543142]; PRPF38B (BioGRID) [PMID 26344197]; PRPF8 (BioGRID) [PMID 28515276, 35831314]; PSMA3 (BioGRID) [PMID 30009671]; PSMD11 (IntAct/BioGRID/HPRD) [PMID 16169070]; PSMD14 (BioGRID) [PMID 30745168]; PSPC1 (BioGRID) [PMID 35271311]; PTK2 (IntAct/BioGRID) [PMID 21900206]; PTPN4 (IntAct/BioGRID/HPRD) [PMID 16169070]; PTPRF (BioGRID) [PMID 25458010]; PTPRS (IntAct/BioGRID/HPRD) [PMID 16169070]; PWP2 (IntAct) [PMID 24502978]; R3HCC1L (IntAct/BioGRID) [PMID 30021884]; RAB11FIP2 (BioGRID) [PMID 30471866]; RAB1A (IntAct) [PMID 24502978]; RACK1 (BioGRID) [PMID 34133714].
EEF1G interacts with RAD52 (IntAct/BioGRID) [PMID 19338310]; RAF1 (IntAct/BioGRID) [PMID 36244648, 37045861]; RALY (IntAct) [PMID 24502978]; RALYL (IntAct) [PMID 24502978]; RANGAP1 (BioGRID) [PMID 26344197]; RARA (BioGRID) [PMID 23402259, 35831314]; RBBP7 (BioGRID) [PMID 35831314]; RBM39 (BioGRID) [PMID 28302793]; RBM6 (IntAct/BioGRID) [PMID 25416956]; RECQL4 (BioGRID) [PMID 29229926]; RECQL5 (IntAct/BioGRID/HPRD) [PMID 16169070]; RGL2 (IntAct/BioGRID/HPRD) [PMID 16169070]; RIC1 (IntAct) [PMID 24502978]; RIN3 (IntAct/BioGRID) [PMID 32552912]; RNF113A (BioGRID) [PMID 35819319]; RNF123 (BioGRID) [PMID 29676528]; RNF4 (BioGRID) [PMID 29180619]; RNF8 (BioGRID) [PMID 35831895]; RPL26L1 (BioGRID) [PMID 35831314]; RPL38 (BioGRID) [PMID 26344197]; RPL4 (IntAct) [PMID 16169070]; RPL4P5 (BioGRID) [PMID 16169070]; RPL5 (BioGRID) [PMID 22939629, 35271311]; RPL8 (BioGRID) [PMID 22939629]; RPN1 (IntAct) [PMID 28877994].
EEF1G interacts with RPRD1B (IntAct) [PMID 28877994]; RPS16 (BioGRID) [PMID 35271311]; RPS19 (BioGRID) [PMID 35831314]; RPS27A (IntAct) [PMID 24502978]; RPS28 (IntAct/BioGRID/HPRD) [PMID 16169070]; RPS6KB2 (BioGRID) [PMID 25324306]; RPSA (IntAct) [PMID 28877994]; RRBP1 (IntAct/BioGRID) [PMID 28877994, 35271311]; RSPRY1 (IntAct) [PMID 28877994]; RUFY1 (BioGRID) [PMID 36282215]; S100A13 (IntAct/BioGRID) [PMID 30021884]; SAFB (IntAct/BioGRID) [PMID 28877994, 35831314]; SAMHD1 (BioGRID) [PMID 31797533]; SAT1 (IntAct/BioGRID/HPRD) [PMID 16169070]; SCHIP1 (IntAct) [PMID 20195357]; SDC4 (IntAct) [PMID 28877994]; SDHA (IntAct/BioGRID) [PMID 29128334]; SEC13 (IntAct) [PMID 28877994]; SEC23A (IntAct) [PMID 28877994]; SEC23B (IntAct) [PMID 28877994]; SEC24C (IntAct) [PMID 28877994]; SEC61B (HPRD) [PMID 12840015]; SEH1L (IntAct) [PMID 28877994]; SEM1 (BioGRID) [PMID 24515614]; SEMA7A (IntAct) [PMID 28877994].
EEF1G interacts with SEPHS1 (IntAct) [PMID 28877994]; SEPTIN2 (IntAct) [PMID 28877994]; SEPTIN7 (IntAct) [PMID 28877994]; SERPINH1 (IntAct) [PMID 28877994]; SET (IntAct) [PMID 28877994]; SETD1A (IntAct) [PMID 28877994]; SF1 (IntAct) [PMID 28877994]; SF3B3 (IntAct) [PMID 24502978]; SFPQ (IntAct/BioGRID/HPRD) [PMID 12840015, 28877994, 35831314]; SFRP2 (IntAct/BioGRID) [PMID 24412244]; SGF29 (IntAct) [PMID 28877994]; SGTA (IntAct) [PMID 28877994]; SH3GL1 (IntAct) [PMID 28877994]; SH3KBP1 (IntAct) [PMID 28877994]; SHKBP1 (IntAct) [PMID 28877994]; SIPA1L3 (IntAct) [PMID 28877994]; SIRT1 (IntAct/BioGRID) [PMID 19343720]; SIRT6 (BioGRID) [PMID 24169447]; SKIL (BIND/IntAct/BioGRID/HPRD) [PMID 15231748]; SKOR1 (IntAct) [PMID 24502978]; SLBP (IntAct) [PMID 28877994]; SLC16A11 (IntAct) [PMID 28666119]; SLC22A2 (BioGRID) [PMID 31318583]; SLC25A5 (IntAct) [PMID 24502978]; SLC33A1 (IntAct/BioGRID) [PMID 26496610].
EEF1G interacts with SMN1 (IntAct) [PMID 28877994]; SMN2 (IntAct) [PMID 28877994]; SMTN (IntAct) [PMID 28877994]; SMURF1 (BioGRID) [PMID 23184937]; SMURF2 (IntAct) [PMID 18157088]; SNAPIN (IntAct/BioGRID/HPRD) [PMID 16169070]; SNRNP200 (BioGRID) [PMID 35831314]; SNRNP70 (IntAct) [PMID 28877994]; SNRPA1 (BioGRID) [PMID 22939629]; SNRPD2 (IntAct/BioGRID/HPRD) [PMID 16169070]; SNW1 (IntAct/BioGRID/HPRD) [PMID 12840015, 28877994, 35831314]; SNX9 (IntAct) [PMID 28877994]; SOAT1 (IntAct/BioGRID) [PMID 29128334]; SOD1 (IntAct/BioGRID) [PMID 29128334]; SORBS1 (IntAct) [PMID 28877994]; SORBS2 (IntAct) [PMID 28877994]; SOX2 (BioGRID) [PMID 34732716]; SPINT1 (IntAct) [PMID 28877994]; SPOP (BioGRID) [PMID 32905556]; SPRTN (BioGRID) [PMID 33567341]; SPTAN1 (IntAct) [PMID 28877994]; SPTBN1 (IntAct) [PMID 28877994]; SQSTM1 (IntAct) [PMID 28877994]; SRC (IntAct) [PMID 28877994]; SRP9 (BioGRID) [PMID 35271311].
EEF1G interacts with SRRM2 (IntAct) [PMID 28877994]; SRRT (IntAct) [PMID 28877994]; SRSF10 (BioGRID) [PMID 34316707]; SRSF7 (BioGRID) [PMID 35831314]; SRSF9 (BioGRID) [PMID 22939629]; SSR1 (IntAct) [PMID 28877994]; STAU1 (BioGRID) [PMID 23125841, 30948266]; STOML2 (IntAct) [PMID 28877994]; STON2 (IntAct) [PMID 28877994]; STRIP1 (BioGRID) [PMID 22939629]; STT3B (BioGRID) [PMID 35271311]; SUMO2 (IntAct/BioGRID) [PMID 16169070, 19394292, 32786267]; TAF6 (BioGRID) [PMID 35831314]; TARDBP (BioGRID) [PMID 20020773]; TBC1D14 (IntAct/BioGRID) [PMID 30021884]; TFAM (BioGRID) [PMID 35831314]; TFAP2C (IntAct) [PMID 24835590]; TFCP2 (BioGRID) [PMID 31501420]; THRAP3 (BioGRID) [PMID 35831314]; TIFAB (IntAct) [PMID 32101751]; TMC7 (IntAct/BioGRID) [PMID 30021884]; TMF1 (IntAct) [PMID 24502978]; TNFAIP8L1 (BioGRID) [PMID 35152003]; TNIP2 (BioGRID) [PMID 27609421]; TNNT1 (IntAct/BioGRID) [PMID 21900206].
EEF1G interacts with TNPO1 (BioGRID) [PMID 35831314]; TP53I3 (IntAct/BioGRID/HPRD) [PMID 16169070]; TRAP1 (BioGRID) [PMID 24113185]; TRIB2 (IntAct/BioGRID) [PMID 30021884]; TRIB3 (IntAct/BioGRID/HPRD) [PMID 16169070]; TRIM21 (BioGRID) [PMID 29673441]; TRIM23 (BioGRID) [PMID 35844135]; TRIM25 (BioGRID) [PMID 29117863]; TRIM28 (BioGRID) [PMID 29955894]; TRIM31 (BioGRID) [PMID 34650049]; TRIM37 (BioGRID) [PMID 33194618]; TRIM55 (IntAct/BioGRID) [PMID 18157088]; TRIM63 (IntAct/BioGRID) [PMID 18157088]; TRIM67 (BioGRID) [PMID 36215168]; TSC22D1 (IntAct) [PMID 34681573]; TSR1 (BioGRID) [PMID 35831314]; TUBA1B (BioGRID) [PMID 35831314]; TUBB (BioGRID/HPRD) [PMID 12840015, 35831314]; TUBB3 (BioGRID/HPRD) [PMID 16169070]; TUBB4A (IntAct/HPRD) [PMID 12840015, 16169070]; TYR (IntAct) [PMID 32814053]; UBE2L6 (BioGRID) [PMID 27684187]; UBE2M (BioGRID) [PMID 28581483]; UBE2O (BioGRID) [PMID 36273042]; UBQLN2 (BioGRID) [PMID 30442662].
EEF1G interacts with UBR5 (BioGRID/HPRD) [PMID 12840015, 35831314]; UCHL3 (BioGRID) [PMID 30559450]; UCHL5 (BioGRID) [PMID 21800051]; UFL1 (BioGRID) [PMID 32807901]; UNC93B1 (IntAct/BioGRID) [PMID 30833792]; UQCRC1 (IntAct) [PMID 32814053]; USP11 (BioGRID) [PMID 33567341, 36490346]; USP7 (BioGRID) [PMID 36243803]; VARS1 (IntAct/BioGRID) [PMID 3169261, 22863883, 26186194, 26344197, 28514442, 33961781 and 2 more]; VARS2 (HPRD) [PMID 3169261]; VCAM1 (IntAct/BioGRID) [PMID 19738201, 22623428]; VCP (BioGRID) [PMID 35562734]; VDAC1 (IntAct/BioGRID) [PMID 29128334]; VIRMA (BioGRID) [PMID 29507755]; VRK3 (BioGRID) [PMID 28927264]; WBP11 (BioGRID) [PMID 35831314]; WDR33 (IntAct/BioGRID/HPRD) [PMID 16169070]; WDR5 (BioGRID) [PMID 33022573]; WWP2 (BioGRID) [PMID 25071155]; YAP1 (BioGRID) [PMID 27684187, 31501420]; YBX1 (IntAct) [PMID 25497084]; YWHAE (BioGRID) [PMID 20462248]; YWHAG (IntAct/BioGRID/HPRD) [PMID 15324660]; ZDHHC17 (IntAct/BioGRID) [PMID 24705354]; ZNF24 (IntAct/BioGRID/HPRD) [PMID 16169070].
EEF1G interacts with ZNF598 (BioGRID) [PMID 28685749]; ZRANB1 (BioGRID) [PMID 35944360].
EEF1G is in a complex with ABCF2 (CORUM) [PMID 12840015]; CDC5L (CORUM) [PMID 12840015]; DDB1 (CORUM) [PMID 12840015]; DDX23 (CORUM) [PMID 12840015]; EEF1A1 (CORUM) [PMID 12840015]; EFTUD2 (CORUM) [PMID 12840015]; HNRNPU (CORUM) [PMID 12840015]; HSPA5 (CORUM) [PMID 12840015]; MATR3 (CORUM) [PMID 12840015]; MSH2 (CORUM) [PMID 12840015]; PFKL (CORUM) [PMID 12840015]; PRPF8 (CORUM) [PMID 12840015]; SFPQ (CORUM) [PMID 12840015]; SNRNP200 (CORUM) [PMID 12840015]; SNW1 (CORUM) [PMID 12840015]; TUBB (CORUM) [PMID 12840015]; UBR5 (CORUM) [PMID 12840015].